SNARE complex disassembly
Arabidopsis thaliana, Gene Ontology annotations

The disaggregation of the SNARE protein complex into its constituent components. The SNARE complex is a protein complex involved in membrane fusion; a stable ternary complex consisting of a four-helix bundle, usually formed from one R-SNARE and three Q-SNAREs with an ionic layer sandwiched between hydrophobic layers.

Identifier: GO:0035494
Parent terms: is a protein-containing complex disassembly; part of vesicle-mediated transport
Aspect: biological process
Evidence codes: IBA biological aspect of ancestor; IEA electronic annotation

Genes annotated directly (3):
- ALPHA-SNAP2 (alpha-soluble NSF attachment protein 2): involved in, IBA
- ALPHA-SNAP1 (alpha-soluble NSF attachment protein 1): involved in, IBA
- NSF (AAA-type ATPase family protein): involved in, IEA
